microRNA set: regulation of lymphocyte migration (GO:2000401)
Species: Homo sapiens
Database: miEAA, GO Annotations indirect mature

microRNAs (127):
hsa-let-7b-5p, hsa-miR-122-5p, hsa-miR-1225-3p, hsa-miR-1226-5p, hsa-miR-1233-3p, hsa-miR-1237-5p, hsa-miR-124-3p, hsa-miR-1255a, hsa-miR-1255b-5p, hsa-miR-1321, hsa-miR-133a-3p, hsa-miR-1343-5p, hsa-miR-144-3p, hsa-miR-1914-3p, hsa-miR-1915-3p, hsa-miR-192-5p, hsa-miR-200b-3p, hsa-miR-200c-3p, hsa-miR-2115-5p, hsa-miR-214-3p, hsa-miR-215-5p, hsa-miR-2467-5p, hsa-miR-302c-3p, hsa-miR-30b-3p, hsa-miR-3126-5p,
hsa-miR-3144-5p, hsa-miR-3148, hsa-miR-3151-5p, hsa-miR-3165, hsa-miR-3175, hsa-miR-3185, hsa-miR-3191-3p, hsa-miR-338-3p, hsa-miR-345-3p, hsa-miR-3617-3p, hsa-miR-3619-5p, hsa-miR-363-5p, hsa-miR-365a-5p, hsa-miR-365b-5p, hsa-miR-3689d, hsa-miR-3691-5p, hsa-miR-3940-3p, hsa-miR-4268, hsa-miR-4291, hsa-miR-4300, hsa-miR-4424, hsa-miR-4433b-3p, hsa-miR-4435, hsa-miR-4447, hsa-miR-4448,
hsa-miR-4472, hsa-miR-4488, hsa-miR-4489, hsa-miR-4510, hsa-miR-4519, hsa-miR-4524a-3p, hsa-miR-4530, hsa-miR-4534, hsa-miR-4536-5p, hsa-miR-4633-3p, hsa-miR-4652-5p, hsa-miR-4697-5p, hsa-miR-4716-3p, hsa-miR-4725-5p, hsa-miR-4739, hsa-miR-4756-5p, hsa-miR-4779, hsa-miR-4795-5p, hsa-miR-484, hsa-miR-5194, hsa-miR-520f-3p, hsa-miR-5591-5p, hsa-miR-574-5p, hsa-miR-6127, hsa-miR-6129,
hsa-miR-6130, hsa-miR-6133, hsa-miR-6134, hsa-miR-615-3p, hsa-miR-615-5p, hsa-miR-625-5p, hsa-miR-6500-5p, hsa-miR-651-3p, hsa-miR-6512-3p, hsa-miR-664b-5p, hsa-miR-6720-5p, hsa-miR-6726-5p, hsa-miR-6731-5p, hsa-miR-6734-5p, hsa-miR-6738-5p, hsa-miR-6742-5p, hsa-miR-6745, hsa-miR-6746-5p, hsa-miR-6748-5p, hsa-miR-6756-5p, hsa-miR-6764-5p, hsa-miR-6766-5p, hsa-miR-6770-5p, hsa-miR-6772-3p, hsa-miR-6783-5p,
hsa-miR-6794-5p, hsa-miR-6796-5p, hsa-miR-6798-5p, hsa-miR-6800-5p, hsa-miR-6802-5p, hsa-miR-6810-5p, hsa-miR-6822-3p, hsa-miR-6824-5p, hsa-miR-6830-5p, hsa-miR-6834-5p, hsa-miR-6846-5p, hsa-miR-6848-5p, hsa-miR-6849-3p, hsa-miR-6851-5p, hsa-miR-6875-5p, hsa-miR-7106-5p, hsa-miR-7113-5p, hsa-miR-761, hsa-miR-765, hsa-miR-766-3p, hsa-miR-8065, hsa-miR-8085, hsa-miR-920, hsa-miR-922, hsa-miR-92a-2-5p,
hsa-miR-939-5p, hsa-miR-9500
